# cell division site part

Organism: Homo sapiens
Source: Harmonizome dataset COMPARTMENTS Text-mining Protein Localization Evidence Scores
Set type: cellular component
Association: protein-cellular component associations from automated text-mining of biomedical literature
Measurement: association by text-mining

Any constituent part of the cell division plane, the eventual plane of cell division in a dividing cell. (Gene Ontology, GO_0032155)

Genes (311):
CASR PTH CARS1 ANLN NPSR1 ECT2 SEPTIN5 PTHLH RACGAP1 GPRC6A MYL12A PLK1 ACKR5 FMN1 PSTPIP1 VDR PLEKHG6 KIF23 KIF14 AURKB KIF20A INCENP GRM1 RDX CDK1
PRC1 KIF12 MYLK FLNA CALB2 LPAR5 CEP126 MSN SEPTIN2 KRT4 CDC14A STK38 EZR TJP1 ARHGEF11 DIAPH3 FGF23 CARS2 RNF19A MYLK3 PVALB CYP27B1 TRPC1 GPR84 RAB11FIP3
CXADR NUDC SEPTIN1 STC1 CALB1 KCNJ16 URB2 EXOC7 LIMA1 ARF6 CDC42 PIGN MEN1 FFAR4 ALKBH4 PITPNM1 RGS4 EXOC1 ARHGAP35 PTPA STARD9 TBL1X SEPTIN7 TNFAIP1 FOXP4
KIF20B LIMK1 CEP55 AQP2 SMR3B CALM3 CALM2 CALM1 MASTL MOB1B CALCA FYN SVIL SLC25A16 CGN FSCN1 ARHGAP1 MAPK14 SPIRE1 ITPR3 HMCN1 PFN1 KIF4A TBL1Y ITPR1
EVL TUBA1A ALX1 NANOS1 KIF2B WAS MOB1A PTPN18 KL ROCK2 KCNJ10 STRN4 CA3 DNM2 SPIRE2 UNC45A KLHL2 EXOC5 AKT1 LIMK2 PFN2 PPME1 DES GNAQ IFT27
GAST NFAT5 LCMT1 CDH1 KAZN RAB11A WIPF1 TJP3 CSPP1 PIK3CB MIF4GD ZBTB48 VPS41 MARK2 TNF PLCG1 MELK TRIP10 STK24 BGLAP GFAP EMX2 CAV1 SLC25A3 CA2
PCNA TRPV5 KIF2C IFT46 FSCN3 TJP2 FFAR2 PFN4 GPR119 NUMA1 EXOC2 FSCN2 DCTN1 BCAP31 RHOD RAP2B MGAM EMX1 FLNB PPP1CC TUBD1 EXOSC8 SAR1A ARF3 STAMBP
GCM2 GARS1 ALMS1 RAB1B BAIAP2L1 BDP1 CLIP1 MYH2 SKA3 WDR62 PSD CAMLG SRC ARHGAP18 SH3PXD2A STARD13 LRG1 IVL PRKCD PPP1R1A F2 DGAT2L6 TUBE1 RAC3 RAC1
SERPINA4 LGALS13 KMT2E AMPH RAB11FIP1 KIFC3 CALR TBR1 NR2F6 NPFF FOXP1 HOPX NLRP1 DBH VPS11 ADAM2 ACHE AIM2 ENTPD5 NPY HAND2 CFL1 IQGAP2 RBFOX3 PI4KB
NOTCH1 VILL B3GALT4 TMSB4X CD2AP SEPTIN3 PARD3 RAB21 NCBP1 SST INSC PKP4 FGFR3 DDX4 ARVCF CENPS WDR1 RND2 SPTBN2 MYO1A MINK1 CRMP1 SRI CCNB1 RELN
FOXP2 ABL2 STK25 FMN2 KIF15 STIL PLS1 SCG2 MCF2 NCAM1 ODF2 SSH1 ARF4 OCA2 RTKN RACK1 CHKA ALPG ARPC3 ALPL SPN ALPP DCXR AXIN1 SPP1
CTNND2 DAZL PICALM MYH9 FMNL1 CETN1 MYO6 MNX1 ARF5 HBG1 PPP6C PPP3CC VPS72 NR1I2 PPP5C PPP2CB DCX GYPE METAP1 SEPTIN6 NLRP3 CYP24A1 ARHGEF1 KIF2A OCLN
PPP1R12A CDC6 TRPM5 PPP3CB PPEF1 ARHGEF2 HAX1 PPP3CA NUF2 MYH10 PPP1CB
